# thymine dehydrogenase activity

Organism: Arabidopsis thaliana
Source: Gene Ontology annotations
Aspect: molecular function
Evidence codes: IMP mutant phenotype

Catalysis of the reaction: H2O + thymine + acceptor = 5-methyl-barbiturate + donor-H2.

Genes annotated directly (1):
- PYD1 (pyrimidine 1): enables, IMP PMID:37334828

Identifier: GO:0052620
Parent terms: is a oxidoreductase activity, acting on CH or CH2 groups
